parabigeminal nucleus
Mus musculus, Alliance of Genome Resources curated wild-type expression

Identifier: EMAPA:35656
Parent terms: is a brainstem nucleus; part of midbrain tegmentum
Aspect: anatomical structure

Genes expressed here (3):
- Tspan5 (tetraspanin 5): (TS28, RNA in situ) PMID:11472858
- Gpr155 (G protein-coupled receptor 155): (TS28, RNA in situ) PMID:20537985
- Penk (preproenkephalin): (TS28, RNA in situ) PMID:37298722
